Organism: Homo sapiens
Source: Harmonizome dataset HMDB Metabolites of Enzymes
Set type: metabolite
Association: protein-metabolite associations by manual literature curation
Measurement: association by literature curation

Genes (34):
PNPLA3, PNLIPRP1, APOA4, CETP, SLC27A1, PNLIP, APOE, CEL, DGAT2, CPT1A, MTTP, LPL, PNLIPRP2, LIPE, DGAT1, LIPA, APOA5, CES1, MOGAT1, CPT1B, APOA1, MOGAT3, CD36, LIPG, LIPF,
P4HB, MOGAT2, MGLL, APOC3, APOB, CPT2, PLB1, PNPLA4, LIPC

Gene list: TG(24:1(15Z)/20:4(8Z,11Z,14Z,17Z)/18:3(6Z,9Z,12Z))
Link: http://www.hmdb.ca/metabolites/HMDB52319
